Organism: Mus musculus
Source: Mouse Genome Informatics, Mammalian Phenotype annotations of single-gene genotypes

Genes whose perturbation gives this phenotype (1):
- Trp63 (transformation related protein 63): Trp63<tm2Brd>/Trp63<tm2Brd> PMID:21677159

Phenotype: abnormal olfactory gland morphology
any structural anomaly of the Bowman's glands (aka glands of Bowman, olfactory glands), situated in the olfactory mucosa, beneath the olfactory epithelium, in the lamina propria, a connective tissue also containing fibroblasts, blood vessels, and bundles of fine axons from the olfactory neurons; Bowman's glands consists of an acinus in the lamina propria and a secretory duct going out through the olfactory epithelium
Identifier: MP:0012067
Synonyms: abnormal Bowman's gland morphology; abnormal olfactory gland of Bowman morphology
Parent terms: is a abnormal olfactory system morphology; is a abnormal exocrine gland morphology
